Organism: Homo sapiens
Source: Enrichr library Achilles fitness
Set type: genes whose shRNA knockdown changes the fitness of a cancer cell line more than in other lines
Resource: http://www.broadinstitute.org/achilles

Fitness increased (73):
UBR5, SOAT2, LTBP4, CELA1, PPAN-P2RY11, CPA6, DMRT3, SMU1, SFPQ, AHCYL1, WNT9B, PSMA7, IMPG2, SRSF3, P2RY11, RBBP4, PIR, ZFR, CYP2A6, SSRP1, OSGEP, MCM5, NEK2, DLAT, ZNF497,
LIMD1, CACNA2D4, PSMD11, ZNF345, SPTBN4, MED14, KCTD10, WFDC5, DNAJB12, ZNF781, VCP, DHPS, HSDL2, RPA3, ZIC5, EIF6, EGLN1, C4BPB, CARM1, PRPF3, ESPL1, PSMB6, HUWE1, LSM3, SF3B1,
PSMC4, ABCC11, RAD9A, SLC17A4, NUP205, GPR143, H2AC13, AP2S1, EFTUD2, PDCD1LG2, RRAGA, MRPS16, VANGL1, MRPL38, ECH1, SELE, HSPD1, SP1, COPZ1, EIF4A3, MAX, HNF1B, PLEKHG1

Fitness decreased (67):
ALAS1 ALG1L1P AMPD3 ARHGEF1 ATP5MC3 B3GNT2 B3GNT5 CCL19 CHRNB2 CYP51A1 DCLRE1C EPM2A EZR GABRA3 GLP2R GPR27 HAUS1 IGFBP5 IL25 INPP4B KCNA6 KIFC1 KIR3DX1 LPAR1 MAPT
MS4A4A MTHFD1L MYO1A NGB NIN OR3A2 PEBP1 PGF PGM5 PPP1R12A PPP2R2D PRCP PRDM5 PRKAR1A PTBP3 PTER PTGR1 PTP4A2 RAB1B RHOT2 RNF168 SLC25A12 SLC39A10 SLX1A-SULT1A3 SLX1B-SULT1A4
SMPD1 SMPDL3A ST13 ST13P4 STRADA SULT1A3 SULT1A4 TAS2R42 TEC TMEM14A TWF1 TXNDC17 UBE2A VAMP7 VN1R1 ZEB2 ZNF542P

Gene list: LN340-central nervous system
